Maturity onset diabetes of the young
Homo sapiens, miEAA, miRPathDB KEGG mature

microRNAs (6):
hsa-miR-576-5p, hsa-miR-6733-3p, hsa-miR-432-5p, hsa-miR-4263, hsa-miR-653-5p, hsa-miR-223-3p
